ZNF785 (zinc finger protein 785)
Homo sapiens, ChEA3 tissue library, all tissues

Content: genes co-expressed with the factor in samples of this tissue

Co-expressed genes (300):
ZBTB8B, ZNF793, FAM221A, C5AR2, HERC2P5, TSLIG3C, RPS6KA5, HERC2P8, TCF23, SLC35E3, RP11-307A17.2, C4orf36, C15orf40, ZNF556, TRIM73, MPV17L, ZNF713, OPRD1, CA5A, USHBP1, AP4S1, MCF2L2, SAG, ZNF891, C2orf92,
HCAR1, PEX26, ZBTB8A, ZNF26, BCAS4, ZBTB25, CHST12, FAM227A, AGO3, DISP2, TMEM213, P2RX5-TAX1BP3, SLC9A4, ZNF445, AC156455.2, RP5-1000K24.2, NUGGC, OR7E94P, PKD1L2, ZDHHC24, GNRHR2, MPLKIP, TMEM192, GABPB2, OPA3,
MORN3, KLHL33, FUT2, SLC25A16, OLA1P3, YWHAQP5, ZKSCAN3, IZUMO2, C17orf75, OLA1P2, GTF2IRD2, PCDHA4, RAD51D, C2orf81, RP11-586D19.1, RPAIN, ORAI2, CSPG4P12, MRPS17P1, ZNF665, GEMIN6, ZNF506, TBXA2R, CCNB3P1, AC074019.2,
ZNF382, ZNF8, CTD-2521M24.4, CATSPERG, NPFFR1, ACBD7, AC110926.4, HINFP, LRRC57, PUS7L, ZNF716, CCDC122, CLN3, RP11-286N22.8, SH2D3A, ZNF527, ZNF70, SLC27A5, SPIRE2, WTIP, CMB9-22P13.1, OPHN1, CDKL5, ZNF431, RILPL1,
ZNF500, PDE4C, ZNF19, GPALPP1, RP11-15G8.1, AP006285.1, AP006285.2, NCMAP, PAAF1, KCNG4, TMEM266, CYSLTR1, ADAMTSL3, RNFT2, XPNPEP3, AC016712.1, HNRNPA1P54, ZNF814, ZNF774, ZNF383, XKR9, RP11-2I17.1, METTL21A, RP11-153M7.3, AL354828.2,
TCEANC2, EBPL, ZNF283, SPRYD4, ZNF99, CNR2, POLN, TRIM72, DAND5, RASGRP3, KPNA5, RP11-169L17.3, CATSPER2, MGC2752, AACS, CTC-281F24.3, PDE6A, RP11-566K19.12, PPP5D1P, SPACA6, SCLY, CFAP97D1, TSSC2, KB-1980E6.2, TCAF2,
METTL2B, POLR2J3, SCAND2P, SLC26A8, PRR19, ZNF726, C6orf141, CRYBB2P1, MGAT4C, TOGARAM2, IDO2, AAMDC, ZNF7, CCDC38, NMNAT1, CABP4, ASB18, CATSPERB, PCDHGA8, CYB5R5, SFXN2, FOXL2NB, F2RL3, ZNF674, SLC36A2,
BNIP3P37, TMEM212, PSPN, C12orf60, MANSC1, BNIP3P28, ZNF587, GATD1, DOCK8-AS1, HELB, CFAP74, CCDC30, PCDHB13, UBXN2A, PCDHB1, SHISA9, ATP1A4, LRCH3, HEMK1, DDX50P1, ZNF791, ASB3, LHFPL5, AP1M1, FAM153CP,
FAM228B, TTC7B, KIR3DX1, CMC2, CYP3A43, PCSK7, TMPRSS11BNL, CRPPA, ZNF347, KCNA7, SLC60A2, USP8, PDZD7, LRMDA, EGFL8, LINC02210, CRX, MAGI2, RP11-804M7.1, FBXO48, EFCAB11, RP11-583F2.1, TLCD2, TCTN1, DMC1,
RP11-551L14.4, SPINK9, TSPAN10, TRMT10B, XKR4, AC073065.3, HTN1, FTO, WDR93, UNGP1, CARD14, FBXL20, RDH13, CCDC125, WHAMMP3, ORC4, PLA2G2C, RP11-111M22.2, ZNF273, IFT22, CIMIP5, ZNF554, SMIM31, TMEM236, C2CD3,
RSPH3, RP11-77H9.1, HAP1, RP11-484L7.2, MYCBPAP, DRC8, WDR97, RP11-617J18.1, TMEM105, RP1-34L19.1, TMEM116, FAM110D, PCDHGA6, HSPD1P6, ABC7-42404400C24.1, SPC25, PSMD10P2, GTF2IP7, ADGRD2, INO80C, AC063976.7, RP11-809N15.3, ODAPH, AP003068.18, AC013474.4,
ACOT11, IGHVII-30-43, SRGAP3, RBM28, MTFMT, RP11-10O17.1, AC025335.1, CEACAM22P, DMAC2L, FRRS1L, WDPCP, OR7D2, RP11-1016B18.1, TRAPPC2, DRAXIN, RP11-153I24.5, SLC24A4, ZNF850, GYG2P1, L2HGDH, SLC19A4P, CROCCP3, IHO1, CCL28, C1orf167
